Organism: Homo sapiens
Source: Harmonizome dataset GlyGen Glycosylated Proteins
Set type: glycan
Association: protein-ligand (chemical) associations curated from protein association studies
Measurement: association by literature curation

Genes (64):
FGB, KNG1, CDH23, PLTP, ADAMDEC1, CFI, LGALS3BP, LRG1, FGFR1, KLK3, ACE2, APOH, JCHAIN, VTN, MAST1, SERPINA1, IGHG1, IGHG3, SPARC, SMO, FCGBP, C1QA, IGHG2, HPX, IGFBP3,
LAMP1, IGHA1, MASP1, NAV2, IGHM, ORM1, SCARB2, APOD, AHSG, A2M, PSAP, NRG1, VWF, MMP1, TIMP1, CFH, CP, ATRN, IGHG4, AZGP1, LAMC1, F2, IGHA2, AGT, ACP3,
HP, SERPINA6, FN1, TRPC6, MPO, KNSTRN, SERPING1, LUM, AGRN, BST1, FBLN1, APOB, CLU, F3

Gene set: G08293MJ
Link: https://glygen.org/glycan/G08293MJ
